g1P
Caenorhabditis elegans, Alliance of Genome Resources curated wild-type expression

Pharyngeal gland cell 1P, before fusion into g1ARP.

Identifier: WBbt:0004528
Parent terms: is a g1; is a syncytium precursor

Genes expressed here (22):
- B0280.7 (uncharacterized protein): (Nematoda Life Stage, in situ reporter) PMID:22759833
- hlh-2 (Helix-loop-helix protein hlh-2): (Nematoda Life Stage, immunohistochemistry) PMID:9187144
- inx-11 (Innexin;Innexin-11): (Nematoda Life Stage, in situ reporter) PMID:19621339
- inx-18 (Innexin): (Nematoda Life Stage, in situ reporter) PMID:19621339
- inx-7 (Innexin;Innexin-7): (Nematoda Life Stage, in situ reporter) PMID:19621339
- inx-9 (Innexin): (Nematoda Life Stage, in situ reporter) PMID:19621339
- lys-8 (LYSozyme): (Nematoda Life Stage, in situ reporter) PMID:11997343
- nas-12 (Zinc metalloproteinase nas-12): (Nematoda Life Stage, in situ reporter) PMID:22759833
- nlr-1 (Neurexin like receptor 1): (Nematoda Life Stage, in situ reporter) PMID:21055481
- phat-1 (ShKT domain-containing protein): (Nematoda Life Stage, in situ reporter) PMID:22759833
- phat-2 (ShKT domain-containing protein): (Nematoda Life Stage, in situ reporter) PMID:22759833
- phat-3 (ShKT domain-containing protein): (Nematoda Life Stage, in situ reporter) PMID:22759833
- phat-4 (ShKT domain-containing protein): (Nematoda Life Stage, in situ reporter) PMID:22759833
- phat-6 (PHAryngeal gland Toxin-related): (Nematoda Life Stage, in situ reporter) PMID:22759833
- rig-5 (Ig-like domain-containing protein): (Nematoda Life Stage, in situ reporter) PMID:19341471
- scl-3 (SCP domain-containing protein): (Nematoda Life Stage, in situ reporter) PMID:22759833
- srlf-30 (SXP/RAL-2 family protein Ani s 5-like cation-binding domain-containing protein): (Nematoda Life Stage, in situ reporter) PMID:22759833
- T05B4.13 (ShKT domain-containing protein): (Nematoda Life Stage, in situ reporter) PMID:22759833
- unc-7 (Innexin;Innexin unc-7): (Nematoda Life Stage, in situ reporter) PMID:19621339
- wrt-3 (Warthog protein 3): (Nematoda Life Stage, in situ reporter) PMID:22759833
- Y76B12C.3 (Selenoprotein F;Selenoprotein F/M domain-containing protein): (Nematoda Life Stage, in situ reporter) PMID:22759833
- Y8A9A.2 (Flo11 domain-containing protein): (Nematoda Life Stage, in situ reporter) PMID:22759833
